Organism: Homo sapiens
Source: Rat Genome Database disease ontology annotations (part 2 of 2)
Evidence codes: EXP inferred from experiment; HEP high-throughput expression pattern; IAGP association of genotype and phenotype; IDA direct assay; IEA electronic annotation; IEP expression pattern; IGI genetic interaction; IMP mutant phenotype; ISO sequence orthology; ISS sequence or structural similarity

Genes annotated directly, continued:
- IL6: EXP from CTD PMID:29902480; IEP PMID:20816188; ISO PMID:20658762; 3 more
- IL6R (interleukin 6 receptor): EXP from CTD PMID:29902480; ISO PMID:17496315; ISO PMID:21115736
- IL9: IEP PMID:15303135; IMP PMID:21356110; ISO PMID:12153980; 2 more
- IL9R: IEP PMID:10629460
- INSIG2: IAGP PMID:22355322
- IQSEC2: IAGP from ClinVar PMID:28492532
- IRAK1: IGI PMID:19968634
- IRAK3: IAGP from ClinVar; IAGP from ClinVar PMID:25741868 | susceptibility, IAGP from OMIM
- IRAK4: IAGP PMID:33020954
- IRF1: IEP PMID:10225979 | susceptibility, IAGP PMID:16961714
- IRF3: ISO PMID:20673978
- ITGAM: IAGP from ClinVar PMID:16199547; IAGP from ClinVar PMID:25741868
- ITGB2: IAGP from ClinVar PMID:28492532
- ITGB3: IAGP PMID:17556058
- ITGB6: ISS from MouseDO
- ITPR1: ISO PMID:21777465
- KBTBD13 (kelch repeat and BTB domain containing 13): IAGP from ClinVar PMID:28492532
- KCNH1: IAGP from ClinVar PMID:28492532
- KCNQ1: IAGP from ClinVar PMID:10560595; IAGP from ClinVar PMID:15466642
- KCNQ2: IAGP from ClinVar PMID:25741868
- KCNQ3: IAGP from ClinVar PMID:28492532
- KCNT1 (potassium sodium-activated channel subfamily T member 1): IAGP from ClinVar PMID:28492532
- KDR: IEP PMID:17651148; ISO PMID:20921519
- KIF1A: IAGP from ClinVar PMID:25741868
- KIF3A: EXP from CTD PMID:21912604; IEP PMID:21912604; ISO PMID:21912604 | susceptibility, IAGP PMID:21912604
- KIT: IAGP from ClinVar PMID:25741868
- KLHL40: IAGP from ClinVar PMID:25741868
- KMT2D: IAGP from ClinVar PMID:21671394
- KRT19: EXP from CTD PMID:15478392
- LAMA2: IAGP from ClinVar PMID:25741868
- LDLR: IAGP from ClinVar PMID:20145306
- LEP: IEP PMID:19705789
- LGALS3: treatment, IMP PMID:16424226
- LIAS: IAGP from ClinVar PMID:17576681; IAGP from ClinVar PMID:25741868
- LIG4: IAGP from ClinVar PMID:11779494; IAGP from ClinVar PMID:28492532
- LMNA: IAGP from ClinVar PMID:10580070; IAGP from ClinVar PMID:16199547
- LRBA (LPS responsive beige-like anchor protein): IAGP from ClinVar PMID:28492532
- LRRC32: IEP PMID:37614425
- LTA: IAGP PMID:17536219 | susceptibility, IAGP PMID:15969671; IAGP PMID:18947013
- LTA4H: IEP PMID:12765316; ISO PMID:15715933
- LTC4S: IEP PMID:10970818; IEP PMID:12765316; IEP PMID:21781515; 1 more | onset, IAGP PMID:12063521; IAGP PMID:19080532 | treatment, IAGP PMID:12360108; IAGP PMID:17097040; IAGP PMID:19703064; 1 more
- LYST: IAGP from ClinVar PMID:28492532
- LZTR1: IAGP from ClinVar PMID:24362817
- LZTS1: IAGP from ClinVar PMID:28492532
- MAN1B1: IAGP from ClinVar PMID:24566669
- MAN2B1: IAGP from ClinVar PMID:28492532
- MAP2K2: IAGP from ClinVar PMID:22753777
- MAT1A (methionine adenosyltransferase 1A): IAGP from ClinVar PMID:28492532
- MBL2 (mannose binding lectin 2): IAGP PMID:22512728 | susceptibility, IAGP PMID:22674410
- MED12: IAGP from ClinVar PMID:28492532
- MEFV: IAGP from ClinVar PMID:10090880 | susceptibility, IAGP PMID:18219832
- MIF: IAGP PMID:19317738; IEP PMID:9637721; ISO PMID:16455830; 1 more | severity, IAGP PMID:16186482
- MLH1 (mutL homolog 1): IAGP from ClinVar PMID:25741868
- MMP1: EXP from CTD PMID:24469321
- MMP10: EXP from CTD PMID:16926187
- MMP9: EXP from CTD PMID:11742282; IAGP PMID:20181264; IEP PMID:19361849; 3 more
- MOGS: IAGP from ClinVar PMID:25741868
- MPO: IAGP from ClinVar PMID:15108282; IEP PMID:10731862 | susceptibility, IAGP PMID:19544176
- MRPL3: IAGP from ClinVar PMID:28492532
- MRTFA: IAGP from ClinVar PMID:28492532
- MS4A2: susceptibility, IAGP PMID:19218813; IAGP PMID:19862939; IAGP PMID:21320344; 1 more
- MSH3: IAGP from ClinVar PMID:25741868
- MSH6 (mutS homolog 6): IAGP from ClinVar PMID:28492532
- MT-ATP6 (mitochondrially encoded ATP synthase 6): IAGP from ClinVar; IAGP from ClinVar PMID:25741868
- MT-CO1: IAGP from ClinVar; IAGP from ClinVar PMID:15647368
- MT-RNR1: IAGP from ClinVar PMID:24033266; IAGP from ClinVar PMID:25741868
- MT-TA: IAGP from ClinVar PMID:16476954
- MT-TE: IAGP from ClinVar PMID:28027978
- MT-TW: IAGP from ClinVar PMID:31965079
- MTHFR: IAGP PMID:20456312
- MUC1: IEP PMID:11802251
- MUC2: IAGP PMID:11062147; ISO PMID:14594655
- MUC5AC: IEP PMID:17698377; ISO PMID:14594655; ISO PMID:17590487; 1 more | treatment, ISO PMID:21549818
- MUC5B: IEP PMID:11802783; ISO PMID:11587997
- MUC7: EXP from CTD; IAGP from OMIM; IAGP from ClinVar PMID:28492532
- MYB: EXP from CTD PMID:19198610
- MYD88: ameliorates, ISO PMID:26882889
- MYH6: IAGP from ClinVar PMID:25741868; IAGP from ClinVar PMID:28492532
- MYLK: IAGP PMID:17472811; IAGP from ClinVar PMID:25741868 | severity, IAGP PMID:17266121
- MYO1E: IAGP from ClinVar PMID:28492532
- NAT1: EXP from CTD PMID:31809667
- NAT2: IAGP PMID:20602614 | susceptibility, IAGP PMID:16924569
- NEB: IAGP from ClinVar PMID:25205138
- NEXMIF: IAGP from ClinVar PMID:25741868; IAGP from ClinVar PMID:28492532
- NF1: IAGP from ClinVar PMID:10712197
- NFE2L2: severity, IEP PMID:21514635
- NGF: IDA PMID:11737043; IEP PMID:12752594; ISO PMID:17497413; 1 more | severity, IEP PMID:17164945
- NGFR: ISO PMID:12540484; ISO PMID:16603479
- NHLRC1: IAGP from ClinVar PMID:12958597
- NLRC4: IAGP from ClinVar PMID:28492532
- NLRP12 (NLR family pyrin domain containing 12): IAGP from ClinVar PMID:28492532
- NLRP3: IAGP from ClinVar PMID:11687797
- NOD1: HEP PMID:29857009; IAGP PMID:15718249; IAGP PMID:15990792; 1 more | susceptibility, IAGP PMID:16918516; IAGP PMID:30874883
- NOD2: IAGP from ClinVar PMID:11385576; ISO PMID:21051079 | susceptibility, IAGP PMID:16008671
- NOS1 (nitric oxide synthase 1): IAGP PMID:10833424 | susceptibility, IAGP PMID:14767694; IAGP PMID:20609134
- NOS2: EXP from CTD PMID:19800904; HEP PMID:30186379; IAGP PMID:18714530; 6 more | disease progression, ISO PMID:17161822 | severity, IAGP PMID:17189532; ISO PMID:20841959 | susceptibility, IAGP PMID:17177683
- NOS3: susceptibility, IAGP PMID:16081038; IAGP PMID:16837812; IAGP PMID:18486767
- NPR2: IAGP from ClinVar; IAGP from ClinVar PMID:28492532
- NPS: IAGP PMID:28463995; IGI PMID:28463995
- NPSR1: EXP from CTD PMID:15710598; IAGP PMID:15073379; IAGP PMID:15710598; 8 more | severity, IDA PMID:23372674; IEP PMID:24239856 | susceptibility, IAGP PMID:15764725; IGI PMID:18305139
- NPY: EXP from CTD PMID:9731035
- NQO1: EXP from CTD PMID:20049212; IDA PMID:19027876 | susceptibility, IAGP PMID:19591959
- NR3C1: IDA PMID:15295049; IEP PMID:18396779; ISO PMID:28297812 | severity, IEP PMID:18799869 | susceptibility, IAGP PMID:21113676 | treatment, ISO PMID:20727335
- NRXN1: IAGP from ClinVar PMID:25741868
- NSD2: IAGP from ClinVar; IAGP from ClinVar PMID:25741868
- NTF3: IDA PMID:11737043; ISO PMID:17497413
- NTF4: ISO PMID:17497413
- NTRK1: IAGP from ClinVar PMID:25741868; ISO PMID:16708804; ISO PMID:20934630
- OPA3: IAGP from ClinVar PMID:25741868
- ORMDL3: EXP from CTD PMID:21150878; IAGP PMID:21150878; IAGP PMID:22732088 | disease progression, IEP PMID:37877592
- P2RY12: IAGP PMID:22010907; ISO PMID:19822647
- PACS1: IAGP from ClinVar PMID:28492532
- PARP1: EXP from CTD PMID:18261157; IDA PMID:26205779; ISO PMID:12594058 | treatment, ISO PMID:26205779
- PCDH1: IAGP PMID:19729670; IAGP PMID:23050600 | exacerbates, IEP PMID:26227965
- PDCD1: treatment, ISO PMID:26378990
- PDE4B: EXP from CTD PMID:21912604
- PDE4D: EXP from CTD PMID:19426955 | susceptibility, IAGP PMID:19426955
- PDGFB: ISO PMID:21216974
- PDGFRA: IAGP from ClinVar PMID:25741868
- PGD (phosphogluconate dehydrogenase): ISO PMID:32570040
- PGF: IDA PMID:22268141
- PHF11: IGI PMID:20717939 | severity, IAGP PMID:12754510 | susceptibility, IAGP PMID:19672052
- PHIP: IAGP from ClinVar PMID:16199547
- PID1: IAGP PMID:34087431
- PIK3CD: IAGP from ClinVar PMID:25741868
- PIK3CG: ISO PMID:18754810
- PIK3R2: IAGP from ClinVar PMID:28492532
- PIN1: ISO PMID:18188456
- PLA2G4A (phospholipase A2 group IVA): ISO PMID:15557087
- PLA2G7: EXP from CTD PMID:10733466; IAGP PMID:10733466
- PLAU: EXP from CTD PMID:21912604; IEP PMID:18519237
- PLCB1: IAGP from ClinVar PMID:25741868
- PLCG2: IAGP from ClinVar PMID:25741868
- PLEKHG5: IAGP from ClinVar PMID:28492532
- PNPO: IAGP from ClinVar PMID:17216302
- POLD1: IAGP from ClinVar PMID:25741868
- POLE: IAGP from ClinVar PMID:24033266; IAGP from ClinVar PMID:25741868; IAGP from ClinVar PMID:28492532
- POLR3H: IAGP from ClinVar PMID:25741868
- PPP2CA: EXP from CTD PMID:22205926
- PRDM16: IAGP from ClinVar PMID:24033266
- PRF1: ISO PMID:21426642; ISO PMID:22250087
- PRG2: IEP PMID:22022864 | disease progression, IEP PMID:24450586 | severity, IEP PMID:16982448
- PRKAR1A: IAGP from ClinVar PMID:25741868
- PRMT1: ISO PMID:20423833
- PRMT2: ISO PMID:20423833
- PRMT3: ISO PMID:20423833
- PRMT5: ISO PMID:20423833
- PRNP: IAGP PMID:19910028
- PROC: treatment, IDA PMID:26381519
- PRX: IAGP from ClinVar PMID:28492532
- PSMG2: IAGP from ClinVar PMID:28492532
- PSTPIP1: IAGP from ClinVar PMID:25741868
- PTCH1: IAGP from ClinVar PMID:16301862
- PTEN: EXP from CTD PMID:17982072
- PTGDR: IAGP from ClinVar PMID:25741868 | susceptibility, IAGP from OMIM; IAGP PMID:17538632 | treatment, IAGP PMID:21307858
- PTGDR2: EXP from CTD PMID:27103662; IAGP PMID:19392992; ISO PMID:18757520 | severity, IEP PMID:27079298 | treatment, IMP PMID:27503237; ISO PMID:28669561
- PTGER2: HEP PMID:37779537 | treatment, ISO PMID:34322123
- PTGER3: treatment, ISO PMID:23221044
- PTGS2 (prostaglandin-endoperoxide synthase 2): IMP PMID:19862936; ISO PMID:18097056; ISO PMID:19342146; 1 more | severity, IAGP PMID:18489027 | susceptibility, IAGP PMID:15316498; IAGP PMID:17573729
- PYHIN1 (pyrin and HIN domain family member 1): EXP from CTD PMID:21804549
- RAD50: EXP from CTD PMID:24241537
- RBM20 (RNA binding motif protein 20): IAGP from ClinVar PMID:19712804
- RHOA (ras homolog family member A): ISO PMID:18391481
- RIMS1: IAGP from ClinVar PMID:28492532
- RLIM: IAGP from ClinVar PMID:25741868
- RNASE3: EXP from CTD PMID:12153692 | treatment, ISO PMID:32185952; ISO PMID:37138476
- RPS20: IAGP from ClinVar PMID:17576681
- RUNX1 (RUNX family transcription factor 1): IAGP PMID:21803869
- RUNX3: ISS from MouseDO
- RYR1: IAGP from ClinVar PMID:25741868; IAGP from ClinVar PMID:28492532
- SAMD9: IAGP from ClinVar PMID:28492532
- SAMD9L: IAGP from ClinVar PMID:28492532
- SCGB1A1: IEP PMID:15467329; ISO PMID:12921604 | susceptibility, IAGP PMID:21255142
- SCGB3A2: EXP from CTD; IAGP from ClinVar; IEP PMID:17218572; 2 more | severity, IAGP PMID:18089940 | susceptibility, IAGP from OMIM; IAGP PMID:11813133
- SCN10A: IAGP from ClinVar PMID:28492532
- SCN11A (sodium voltage-gated channel alpha subunit 11): IAGP from ClinVar PMID:25741868; IAGP from ClinVar PMID:28492532
- SCN2A: IAGP from ClinVar; IAGP from ClinVar PMID:12620097
- SCN4A (sodium voltage-gated channel alpha subunit 4): IAGP from ClinVar PMID:1310898
- SCN5A: IAGP from ClinVar PMID:20129283
- SCN9A: IAGP from ClinVar PMID:28492532
- SCNN1B: IAGP from ClinVar PMID:25741868
- SELL: ISO PMID:21437035; ISO PMID:21515793
- SERPINA1: ISO PMID:20118217
- SERPINE1: ISO PMID:18594148 | severity, IEP PMID:19703828 | susceptibility, IAGP PMID:19063817
- SERPINE2: susceptibility, IAGP PMID:21436250
- SFTPA1: IEP PMID:16629790; ISO PMID:15816355; ISO PMID:18802356; 1 more
- SFTPB: IEP PMID:16629790; ISO PMID:11472974; ISO PMID:15816355; 1 more
- SFTPC: IEP PMID:16629790; ISO PMID:11472974 | susceptibility, IAGP PMID:19910179
- SFTPD (surfactant protein D): IDA PMID:16839409; IEP PMID:16629790; IEP PMID:18266831; 2 more
- SLC11A1: ISO PMID:12847242
- SLC12A6: IAGP from ClinVar PMID:25741868
- SLC18A3: ISO PMID:17328924
- SLC22A1: ISO PMID:17328924
- SLC22A5: IAGP from ClinVar PMID:15714519
- SLC2A1: IAGP from ClinVar PMID:25741868
- SLC2A10: IAGP from ClinVar PMID:17935213; IAGP from ClinVar PMID:18774132
- SLC39A13: IAGP from ClinVar PMID:28492532
- SLC52A3 (solute carrier family 52 member 3): IAGP from ClinVar; IAGP from ClinVar PMID:21512156
- SLC5A7: ISO PMID:17328924
- SLC6A4: susceptibility, IAGP PMID:19806585
- SLX4 (SLX4 structure-specific endonuclease subunit): IAGP from ClinVar PMID:21240277
- SMARCA2: IAGP from ClinVar PMID:25533962
- SOCS1: IGI PMID:19968634
- SOD1: EXP from CTD PMID:22867017
- SOD2: EXP from CTD PMID:28208751; IDA PMID:15743779
- SPATA7: IAGP from ClinVar PMID:25741868
- SPG11: IAGP from ClinVar PMID:26467025
- SPINK5: IAGP PMID:15005725; IAGP PMID:19534795
- SPOP: IAGP from ClinVar PMID:25741868
- SPRR2B: EXP from CTD PMID:21912604
- STAG2: IAGP from ClinVar; IAGP from ClinVar PMID:28492532
- STAT1 (signal transducer and activator of transcription 1): IAGP from ClinVar PMID:28492532
- STAT4: EXP from CTD PMID:28807506 | treatment, ISO PMID:18211752
- STAT6: ISO PMID:19087723 | treatment, ISO PMID:16083555
- STK11 (serine/threonine kinase 11): IAGP from ClinVar PMID:24033266; IAGP from ClinVar PMID:25741868
- SYNJ1 (synaptojanin 1): IAGP from ClinVar PMID:28492532
- SZT2: IAGP from ClinVar PMID:25741868
- TAB1 (TGF-beta activated kinase 1 (MAP3K7) binding protein 1): IGI PMID:19968634
- TAC1: IEP PMID:11031342
- TACR1: IEP PMID:8240667; ISO PMID:16409782; ISO PMID:17392578
- TACR2: IAGP PMID:20175803; IMP PMID:19880429
- TAOK1: IAGP from ClinVar PMID:25741868
- TAP1 (transporter 1, ATP binding cassette subfamily B member): susceptibility, IAGP PMID:12640628
- TBX1: IAGP from ClinVar; IAGP from ClinVar PMID:28492532
- TBX21: EXP from CTD PMID:15806396; ISO PMID:16626511; ISS from MouseDO | treatment, IAGP PMID:20175803; ISO PMID:16635408; ISO PMID:18186587; 1 more
- TBXA2R: IEA from GAD PMID:15118671 | severity, IAGP PMID:15805995 | susceptibility, IAGP PMID:12000493
- TERT: IAGP from ClinVar PMID:25741868
- TGFB1: EXP from CTD PMID:16365456; IAGP PMID:18711258; IAGP PMID:19046298; 6 more | onset, IAGP PMID:17673695
- TGFBR1: IAGP from ClinVar PMID:25741868
- TGFBR2: IAGP from ClinVar PMID:21270064
- THBD: IDA PMID:20709825
- THSD4: treatment, IAGP PMID:32119686
- TIMD4: susceptibility, IAGP PMID:19392790; IAGP PMID:20727045
- TIMP3: EXP from CTD PMID:16926187
- TLK2: IAGP from ClinVar PMID:28492532
- TLR1: susceptibility, IAGP PMID:18547625
- TLR10: susceptibility, IAGP PMID:18547625
- TLR2 (toll like receptor 2): IAGP PMID:19148143; ISO PMID:18202345; ISO PMID:18787777 | severity, IAGP PMID:22402138 | susceptibility, IAGP PMID:19096003; IAGP PMID:20685742; IAGP PMID:20815312
- TLR3: IAGP PMID:17434873; IEP PMID:21129050; ISO PMID:17610940; 1 more
- TLR4: IAGP PMID:20685742; IEP PMID:19067129; ISO PMID:19330007; 1 more | severity, IAGP PMID:16266379 | susceptibility, IAGP PMID:15356557
- TLR6: susceptibility, IAGP PMID:15266299; IAGP PMID:18547625
- TLR7: sexual dimorphism, IAGP PMID:18682521
- TLR8 (toll like receptor 8): sexual dimorphism, IAGP PMID:18682521
- TLR9: ISO PMID:20016192 | severity, IEP PMID:20072849 | susceptibility, IAGP PMID:18312481
- TNC: EXP from CTD PMID:16115819; IAGP PMID:16115819; IEP PMID:18305139; 2 more | susceptibility, IGI PMID:18305139
- TNF: EXP from CTD PMID:12356572; IAGP from ClinVar PMID:12759288; IAGP PMID:16728705; 6 more | susceptibility, IAGP from OMIM; IAGP PMID:19196817
- TNFRSF13B: IAGP from ClinVar PMID:16007086; IAGP from ClinVar PMID:25741868
- TNFRSF1A: IAGP from ClinVar PMID:16508982; ISO PMID:20484920
- TNIP1: EXP from CTD PMID:24453940
- TRNT1: IAGP from ClinVar PMID:28492532
- TRPA1: EXP from CTD PMID:19458046; ISO PMID:27236325; ISO PMID:33873095 | treatment, ISO PMID:30440113; ISO PMID:32570040; ISO PMID:35928613; 1 more
- TRPM8: ISO PMID:27236325
- TRPV1: treatment, ISO PMID:35928613
- TSLP: EXP from CTD PMID:21804549; IEP PMID:26999524; ISO PMID:18757241; 1 more | susceptibility, IAGP PMID:21804548
- TSPEAR: IAGP from ClinVar PMID:22678063
- TTC19: IAGP from ClinVar PMID:25741868
- UCN: ISO PMID:16427607
- UGP2: IAGP from ClinVar PMID:25741868
- UNC80 (unc-80 subunit of NALCN channel complex): IAGP from ClinVar PMID:28492532
- UNG: IAGP from ClinVar PMID:17029639
- USH1C: IAGP from ClinVar PMID:10973247
- UTS2: IEP PMID:17045018
- VDR: IAGP PMID:15282200; IAGP PMID:19622139; IAGP PMID:21103062 | severity, IAGP PMID:24007655 | susceptibility, IAGP PMID:31541492; IAGP PMID:36839181
- VEGFA (vascular endothelial growth factor A): EXP from CTD PMID:11907124; IEP PMID:19178538
- VIP (vasoactive intestinal peptide): ISO PMID:16782752; ISO PMID:21419198
- VPS13B: IAGP from ClinVar PMID:28492532
- WDR19: IAGP from ClinVar PMID:23683095
- WDR36: EXP from CTD PMID:19198610
- WHRN: IAGP from ClinVar PMID:21569298
- WWOX: IAGP from ClinVar PMID:28492532
- ZPBP2: IAGP PMID:19732864; IAGP PMID:22626592; IAGP PMID:23546690; 1 more | sexual dimorphism, IDA PMID:26671913

Genes annotated directly: IAGP from ClinVar (47):
- ARID1A (AT-rich interaction domain 1A)
- CHAMP1 (chromosome alignment maintaining phosphoprotein 1)
- APC (APC regulator of Wnt signaling pathway)
- BPTF (bromodomain PHD finger transcription factor)
- MATR3 (matrin 3)
- CREBBP (CREB binding lysine acetyltransferase)
- STT3A (STT3 oligosaccharyltransferase complex catalytic subunit A)
- FGFR1 (fibroblast growth factor receptor 1)
- ATP2B1 (ATPase plasma membrane Ca2+ transporting 1)
- TOPORS (TOP1 binding arginine/serine rich protein, E3 ubiquitin ligase)
- MAGEL2 (MAGE family member L2)
- BRWD3 (bromodomain and WD repeat domain containing 3)
- SLC34A3 (solute carrier family 34 member 3)
- UBE2A (ubiquitin conjugating enzyme E2 A)
- PNKP (polynucleotide kinase 3'-phosphatase)
- DSCAM (DS cell adhesion molecule)
- TUBB (tubulin beta class I)
- WDR81 (WD repeat domain 81)
- HSPB1 (heat shock protein family B (small) member 1)
- SHANK3 (SH3 and multiple ankyrin repeat domains 3)
- POMT2 (protein O-mannosyltransferase 2)
- HECW2 (HECT, C2 and WW domain containing E3 ubiquitin protein ligase 2)
- FRMPD4 (FERM and PDZ domain containing 4)
- KMT5B (lysine methyltransferase 5B)
- ANKRD11 (ankyrin repeat domain 11)
- ZEB2 (zinc finger E-box binding homeobox 2)
- ARID2 (AT-rich interaction domain 2)
- CIC (capicua transcriptional repressor)
- OPHN1 (oligophrenin 1)
- CACNA1D (calcium voltage-gated channel subunit alpha1 D)
- GRIN2B (glutamate ionotropic receptor NMDA type subunit 2B)
- KIAA1210 (KIAA1210)
- LTBP4 (latent transforming growth factor beta binding protein 4)
- FKBP5 (FKBP prolyl isomerase 5)
- SASH3 (SAM and SH3 domain containing 3)
- ELP2 (elongator acetyltransferase complex subunit 2)
- CACHD1 (cache domain containing 1)
- MT-ND4 (mitochondrially encoded NADH dehydrogenase 4)
- CTCF (CCCTC-binding factor)
- HYDIN (HYDIN axonemal central pair apparatus protein)
- FBXW11 (F-box and WD repeat domain containing 11)
- CAMK2B (calcium/calmodulin dependent protein kinase II beta)
- EP300 (EP300 lysine acetyltransferase)
- HNRNPU (heterogeneous nuclear ribonucleoprotein U)
- SCAF1 (SR-related CTD associated factor 1)
- IL1RAPL1 (interleukin 1 receptor accessory protein like 1)
- ARID1B (AT-rich interaction domain 1B)

Shown not to apply (49):
- ABO : no association, IAGP PMID:19771478
- ADAM33 : no association, IAGP PMID:16893396
- ALOX5 : no association, IAGP PMID:12911785; IAGP PMID:20128419
- ALOX5AP : no association, IAGP PMID:12911785; IAGP PMID:15784112; IAGP PMID:20128419
- CCR5 : no association, IAGP PMID:23454776
- CD14 : no association, IAGP PMID:15741437
- CHIA : no association, IAGP PMID:20226308
- CMA1 : no association, IAGP PMID:15248847
- CTLA4 : no association, IAGP PMID:16926542
- CX3CR1 : no association, IAGP PMID:17505143
- CYP2R1 : no association, IAGP PMID:21810276
- CYSLTR1 : no association, IAGP PMID:16771777; IAGP PMID:16776674
- DPP10 : no association, IAGP PMID:19672052
- ELP1 : no association, IAGP PMID:12774215
- GC : no association, IAGP PMID:24745702
- GLCCI1 : no association, IAGP PMID:24131825
- GSTP1 : no association, IAGP PMID:16176403
- HLA-DQB1 : no association, IAGP PMID:23331206
- HLA-DRB1 : no association, IAGP PMID:23331206
- HNMT : no association, IAGP PMID:15693910; IAGP PMID:16205835; IAGP PMID:17651147
- IL13 : no association, IAGP PMID:11678850
- IL13RA1 : no association, IAGP PMID:10686479; IAGP PMID:17392323
- IL15 : no association, IAGP PMID:19133918
- IL16 : no association, IAGP PMID:15784111
- IL17A : no association, IAGP PMID:22312940
- IL17F : no association, IAGP PMID:22312940; IAGP PMID:22812194
- IL33R : no association, IAGP PMID:34741482; IAGP PMID:34964571; IAGP PMID:34977013
- IL4 : no association, IAGP PMID:20524005
- IRF1 : no association, IAGP PMID:11069564
- LTA : no association, IAGP PMID:12530118
- LTB4R (leukotriene B4 receptor): no association, IAGP PMID:23167751
- LTC4S : no association, IAGP PMID:20128419; IAGP PMID:28275397
- NOS2 : no association, IAGP PMID:10673365; IAGP PMID:16703578; IAGP PMID:17177683
- NOS3 : no association, IAGP PMID:10673365
- NPSR1 : no association, IAGP PMID:15990798; IAGP PMID:18340359
- PHF11 : no association, IAGP PMID:19386584
- PRG2 : no association, ISO PMID:11067904
- PTGDR : no association, IAGP PMID:22182808
- SCGB3A2 : no association, IAGP PMID:18201431
- SERPINE1 : no association, IAGP PMID:19604112
- SPINK5 : no association, IAGP PMID:15753894; IAGP PMID:19534795
- TBX21 : no association, IAGP PMID:12938094
- TGFB1 : no association, IAGP PMID:19136038; IAGP PMID:19533439
- TLR3 : no association, IAGP PMID:14987294
- TLR4 : no association, IAGP PMID:19159017
- TLR9 : no association, IEP PMID:21324137
- TNF : no association, IAGP PMID:12530118
- VDR : no association, IAGP PMID:20124605; IAGP PMID:21810276; IAGP PMID:37407930
- ZPBP2 : no association, IAGP PMID:22626592

Further genes annotated to more specific terms (36):
CACNG6, CDH17, CXCL8, FANCC, HERC2, HLA-C, HLA-DOA, HLA-DRB4, HLA-E, HLX, HSPA1B, IFNGR2, IL7R, LPCAT1, LRRC3C, NFKBIA, PGAP3, PKDCC, POSTN, PPIA, PRKCA, PRKD1, PTGER1, PTGER4, PTGIR,
PTGS1, RCBTB1, RORA, SEMA3D, STIP1, TAP2, TENM3, TREM1, TRPV2, TRPV4, TRPV5

Disease: asthma
A bronchial disease that is characterized by chronic inflammation and narrowing of the airways, which is caused by a combination of environmental and genetic factors. The disease has symptom recurring periods of wheezing (a whistling sound while breathing), has symptom chest tightness, has symptom shortness of breath, has symptom mucus production and has symptom coughing.
Identifier: DOID:2841
Synonyms: AS1; asthmas; bronchial asthma
Parent terms: is a respiratory allergy; is a bronchial disease; is a obstructive lung disease
Child terms with annotated genes: chronic asthma (112); acute asthma (7); Platelet-Activating Factor Acetylhydrolase Deficiency (1); neutrophilic asthma (3); Eosinophilic Asthma (5); Asthma and Nasal Polyps (1); steroid-resistant asthma (1)
